microRNA set: response to ionizing radiation (GO:0010212)
Species: Mus musculus
Database: miEAA, GO Annotations indirect mature

microRNAs (82):
- mmu-miR-467a-5p
- mmu-miR-3473c
- mmu-miR-377-3p
- mmu-miR-136-5p
- mmu-miR-804
- mmu-miR-339-5p
- mmu-miR-324-3p
- mmu-miR-3110-5p
- mmu-miR-467f
- mmu-miR-669c-3p
- mmu-miR-129-2-3p
- mmu-miR-16-5p
- mmu-miR-3961
- mmu-miR-328-3p
- mmu-miR-1195
- mmu-miR-3085-3p
- mmu-miR-129-1-3p
- mmu-miR-10a-5p
- mmu-miR-686
- mmu-miR-292a-5p
- mmu-miR-15b-5p
- mmu-miR-425-5p
- mmu-miR-665-3p
- mmu-miR-495-3p
- mmu-miR-129-5p
- mmu-miR-3071-5p
- mmu-miR-466q
- mmu-miR-297c-5p
- mmu-miR-362-3p
- mmu-miR-5133
- mmu-miR-363-5p
- mmu-miR-672-3p
- mmu-miR-297a-5p
- mmu-miR-5114
- mmu-miR-466i-3p
- mmu-miR-1264-3p
- mmu-miR-1896
- mmu-miR-5135
- mmu-miR-1192
- mmu-miR-709
- mmu-miR-322-5p
- mmu-miR-30e-5p
- mmu-miR-34a-5p
- mmu-miR-10b-5p
- mmu-miR-3089-5p
- mmu-miR-124-3p
- mmu-miR-1199-5p
- mmu-miR-542-3p
- mmu-miR-27a-3p
- mmu-miR-3470b
- mmu-miR-706
- mmu-miR-329-3p
- mmu-miR-717
- mmu-miR-1224-5p
- mmu-miR-3087-3p
- mmu-miR-466f-3p
- mmu-miR-15a-5p
- mmu-miR-342-3p
- mmu-miR-876-5p
- mmu-miR-122-5p
- mmu-miR-5119
- mmu-miR-1b-3p
- mmu-miR-1907
- mmu-miR-297b-5p
- mmu-miR-23a-3p
- mmu-miR-546
- mmu-miR-298-5p
- mmu-miR-497a-5p
- mmu-miR-362-5p
- mmu-miR-290a-5p
- mmu-miR-503-5p
- mmu-miR-3064-5p
- mmu-miR-3102-3p
- mmu-miR-195a-5p
- mmu-miR-5125
- mmu-miR-3100-3p
- mmu-miR-466f-5p
- mmu-miR-3082-5p
- mmu-miR-493-3p
- mmu-miR-704
- mmu-miR-181a-5p
- mmu-miR-3475-3p
